Phenotype: Honeycomb palmoplantar hyperkeratosis
Species: Homo sapiens
Database: Human Phenotype Ontology gene annotations
Description: Abnormal thickening of the skin on the palms and soles with an honeycomb pattern.
Identifier: HP:0007465
Parent terms: is a Palmoplantar hyperkeratosis

Genes with this phenotype in their diseases (3):
- LORICRIN (loricrin cornified envelope precursor protein): loricrin keratoderma (OMIM:604117, 11/11); Keratoderma hereditarium mutilans with ichthyosis (ORPHA:79395, frequent)
- POMP (proteasome maturation protein): keratosis linearis-ichthyosis congenita-sclerosing keratoderma syndrome (OMIM:601952)
- GJB2 (gap junction protein beta 2): keratoderma hereditarium mutilans (OMIM:124500, 45/45); Keratoderma hereditarium mutilans (ORPHA:494, very frequent)
